PMC2882232__F2
Homo sapiens, Harmonizome dataset PFOCR Pathway Figure Associations 2024

Simplified representation of oncogenic signaling cascades in pancreatic cancer (Pathway Figure Optical Character Recognition, )

Study: PMC2882232
Link: https://pfocr.wikipathways.org/figures/PMC2882232__F2.html
Set type: pathway
Association: protein-pathway associations extracted from figures in published literature
Measurement: association by literature curation

Genes (12):
HGF, SRC, MTOR, IGF1R, GSKIP, CCK, PTEN, LRP6, APC, EGFR, CTNNB1, SMAD4
